GO0006890 retrograde vesicle mediated transport golgi to er
Mus musculus, miEAA, miRWalk GO mature

microRNAs (5):
mmu-miR-149-5p mmu-miR-181a-5p mmu-miR-24-3p mmu-miR-340-5p mmu-miR-425-5p
